Gene set: PMC7553275-ppat.1008851.s008.xlsx-DWN HS Genes overlap-Common To Duodenum And Jejunum MAP3K14
Species: Homo sapiens
Database: Enrichr library Rummagene kinases
Study: PMC7553275
Set type: gene sets mined from supplementary tables of open-access papers
Resource: https://rummagene.com/

Genes (85):
- FOCAD (focadhesin)
- ZKSCAN5 (zinc finger with KRAB and SCAN domains 5)
- ZNF740 (zinc finger protein 740)
- FERMT1 (FERM domain containing kindlin 1)
- ENTPD5 (ectonucleoside triphosphate diphosphohydrolase 5)
- APOL1 (apolipoprotein L1)
- KNOP1 (lysine rich nucleolar protein 1)
- EDEM3 (ER degradation enhancing alpha-mannosidase like protein 3)
- DPH3 (diphthamide biosynthesis 3)
- KIAA1549L (KIAA1549 like)
- ANKEF1 (ankyrin repeat and EF-hand domain containing 1)
- GALNT10 (polypeptide N-acetylgalactosaminyltransferase 10)
- APOL2 (apolipoprotein L2)
- LAMA1 (laminin subunit alpha 1)
- BEST1 (bestrophin 1)
- CEBPZ (CCAAT enhancer binding protein zeta)
- DYNLL1 (dynein light chain LC8-type 1)
- VSIG10 (V-set and immunoglobulin domain containing 10)
- ABCA3 (ATP binding cassette subfamily A member 3)
- PNPO (pyridoxamine 5'-phosphate oxidase)
- ATP8B2 (ATPase phospholipid transporting 8B2)
- LYZ (lysozyme)
- RPS6KA4 (ribosomal protein S6 kinase A4)
- TFIP11 (tuftelin interacting protein 11)
- CASP4 (caspase 4)
- PPCS (phosphopantothenoylcysteine synthetase)
- ATL1 (atlastin GTPase 1)
- DERA (deoxyribose-phosphate aldolase)
- MDN1 (midasin AAA ATPase 1)
- MED22 (mediator complex subunit 22)
- RFX5 (regulatory factor X5)
- ZNF512B (zinc finger protein 512B)
- AGGF1 (angiogenic factor with G-patch and FHA domains 1)
- SLC4A2 (solute carrier family 4 member 2)
- SCYL3 (SCY1 like pseudokinase 3)
- TSPAN17 (tetraspanin 17)
- LENG9 (leukocyte receptor cluster member 9)
- ASF1A (anti-silencing function 1A histone chaperone)
- SRXN1 (sulfiredoxin 1)
- NT5E (5'-nucleotidase ecto)
- PUS3 (pseudouridine synthase 3)
- WDR81 (WD repeat domain 81)
- MTIF2 (mitochondrial translational initiation factor 2)
- ASB13 (ankyrin repeat and SOCS box containing 13)
- CCDC25 (coiled-coil domain containing 25)
- ZNF112 (zinc finger protein 112)
- CYP2R1 (cytochrome P450 family 2 subfamily R member 1)
- ALG12 (ALG12 alpha-1,6-mannosyltransferase)
- CASP5 (caspase 5)
- ACOX2 (acyl-CoA oxidase 2)
- BECN1 (beclin 1)
- KDM1B (lysine demethylase 1B)
- DNAJC14 (DnaJ heat shock protein family (Hsp40) member C14)
- ZFP41 (ZFP41 zinc finger protein)
- RIC8A (RIC8 guanine nucleotide exchange factor A)
- NOMO1 (NODAL modulator 1)
- PINK1 (PTEN induced kinase 1)
- FADD (Fas associated via death domain)
- TSR1 (TSR1 ribosome maturation factor)
- HBS1L (HBS1 like translational GTPase)
- SCRN3 (secernin 3)
- MTREX (Mtr4 exosome RNA helicase)
- PSMC1 (proteasome 26S subunit, ATPase 1)
- RHOBTB2 (Rho related BTB domain containing 2)
- APOL4 (apolipoprotein L4)
- FBXO41 (F-box protein 41)
- SPTLC3 (serine palmitoyltransferase long chain base subunit 3)
- GDI2 (GDP dissociation inhibitor 2)
- MYH15 (myosin heavy chain 15)
- SLC24A1 (solute carrier family 24 member 1)
- CCT6A (chaperonin containing TCP1 subunit 6A)
- EIF3L (eukaryotic translation initiation factor 3 subunit L)
- NOMO3 (NODAL modulator 3)
- DHRS7 (dehydrogenase/reductase 7)
- METTL13 (methyltransferase 13, eEF1A N-terminus and K55)
- TMCC1 (transmembrane and coiled-coil domain family 1)
- RNF170 (ring finger protein 170)
- TNNI1 (troponin I1, slow skeletal type)
- HSPA8 (heat shock protein family A (Hsp70) member 8)
- NOMO2 (NODAL modulator 2)
- ZBTB14 (zinc finger and BTB domain containing 14)
- EHMT2 (euchromatic histone lysine methyltransferase 2)
- DHX32 (DEAH-box helicase 32 (putative))
- DPH3P1 (diphthamide biosynthesis 3 pseudogene 1)
- APOL3 (apolipoprotein L3)
